cerebral degeneration
Danio rerio, Alliance of Genome Resources disease annotations

A brain disease that is characterized by loss of structure or function of neurons, including death of neurons and loss of brain tissue.

Identifier: DOID:1443
Synonyms: brain degeneration
Parent terms: is a brain disease
Child terms with annotated genes: Alpers-Huttenlocher syndrome (2); leukodystrophy (91); hydrocephalus (65); neuroaxonal dystrophy (33)
Evidence codes: IEA electronic annotation

Associated genes (3):
- ifnlr1 (interferon lambda receptor 1): marker via orthology, IEA based on Il10ra (Rno)
- il10ra (interleukin 10 receptor subunit alpha): marker via orthology, IEA based on Il10ra (Rno)
- il10 (interleukin 10): marker via orthology, IEA based on Il10 (Rno)

Further genes annotated to more specific terms (188):
aars1 aars2 abcd1 abcd3a abcd3b acbd5a acbd5b acer3 acox1 acsbg1 acsbg2 add1 aimp1a aimp1b aimp2 ak7a ak7b ak8 ak9 ap1s2 aqp1a.1 aqp1a.2 aqp4 aspa atp11a
bcan boka bokb borcs7 ccdc22 ccdc39 ccdc85ca ccdc85cb ccdc88c celsr2 cfap43 clcn2a clcn2b clcn2c cldn11a cldn11b cnp coasy crata cratb crb2a crb2b csf1ra csf1rb cst3
dcakd degs1 dpcd dpysl5a dpysl5b e2f5 eif2b1 eif2b2 eif2b3 eif2b4 eif2b5 eif2s1a eif2s1b eif2s2 eif2s3 elovl1a elovl1b elovl7a elovl7b eprs1 fbp2 folr fth1a fth1b gfap
gjc2 gprc5ba gprc5bb hdac6 hepacama hepacamb hikeshi hmgb1a hmgb1b hspd1 htra1a htra1b hycc1 hydin hyls1 itgb1a itgb1b itgb1b.1 itgb1b.2 kif7 l1cama l1camb lamb1a lamb1b lmnb1
lsm7 mala.1 mala.2 malb mboat7 mlc1 mmp2 mmp9 myo9aa myo9ab naga ndufab1a ndufab1b nkx6-2 nme5 nme7 notch3 nphp3 ntf3 p4hb pank1a pank1b pank2 pank4 pex5
pla2g6 plp1a plp1b polg polr1a polr1c polr1d polr3a polr3b polr3k pomk pparaa pparab ppcdc pycr1a pycr1b rars1 reps1 rnaset2 rnf220a rnf220b sdha sec24d si:ch211-260e23.7 si:ch211-260e23.8
slc35b2 smarcc1a smarcc1b sncb sncga sncgb sod2 sox3 stk36 tango2 tmem106ba tmem106bb tmem163a tmem163b tmem63a tmem67 trim71 trip12 ufm1 ulk4 vps11 vps35l washc5 wdr45 wdr81
wipi1 wipi2 zgc:101715 zgc:112052 zgc:154046 zgc:162858 zgc:172145 zgc:173594 zgc:65894 zic1 zic3 zic4 znf423
